# adenylosuccinate synthase activity (GO:0004019)

Organism: Mus musculus
Source: miEAA, GO Annotations indirect mature

microRNAs (1):
mmu-miR-124-3p
